# glucosinolate metabolic process

Organism: Arabidopsis thaliana
Source: Gene Ontology annotations
Aspect: biological process
Evidence codes: IBA biological aspect of ancestor; IDA direct assay; IEA electronic annotation; IMP mutant phenotype

The chemical reactions and pathways involving glucosinolates, substituted thioglucosides found in rapeseed products and related cruciferae. They are metabolized to a variety of toxic products which are most likely the cause of hepatocytic necrosis in animals and humans.

Genes annotated directly (40):
- ABF4 (ABRE binding factor 4): acts upstream of or within, IMP PMID:25352272
- ANT (Integrase-type DNA-binding superfamily protein): acts upstream of or within, IMP PMID:25352272
- AO4 (aldehyde oxidase 4): acts upstream of or within, IMP PMID:19297586
- AT1G04880 (HMG (high mobility group) box protein with ARID/BRIGHT DNA-binding domain-containing protein): acts upstream of or within, IMP PMID:25352272
- AT1G12630 (Integrase-type DNA-binding superfamily protein): acts upstream of or within, IMP PMID:25352272 | involved in, IBA
- AT1G20910 (ARID/BRIGHT DNA-binding domain-containing protein): acts upstream of or within, IMP PMID:25352272
- AT1G61730 (DNA-binding storekeeper protein-related transcriptional regulator): acts upstream of or within, IMP PMID:25352272
- AT1G63040 (miscRNA): involved in, IBA
- AT1G68360 (C2H2 and C2HC zinc fingers superfamily protein): acts upstream of or within, IMP PMID:25352272
- AT1G76880 (Duplicated homeodomain-like superfamily protein): acts upstream of or within, IMP PMID:25352272
- AT2G23960 (Class I glutamine amidotransferase-like superfamily protein): involved in, IEA
- AT2G23970 (Class I glutamine amidotransferase-like superfamily protein): involved in, IEA
- AT2G44730 (Alcohol dehydrogenase transcription factor Myb/SANT-like family protein): acts upstream of or within, IMP PMID:25352272
- AT3G11580 (AP2/B3-like transcriptional factor family protein): acts upstream of or within, IMP PMID:25352272
- AT4G30540 (Class I glutamine amidotransferase-like superfamily protein): involved in, IEA
- AT5G52020 (Integrase-type DNA-binding superfamily protein): acts upstream of or within, IMP PMID:25352272 | involved in, IBA
- AT5G61590 (Integrase-type DNA-binding superfamily protein): acts upstream of or within, IMP PMID:25352272
- ATE2F2 (winged-helix DNA-binding transcription factor family protein): acts upstream of or within, IMP PMID:25352272
- BGLU34 (beta glucosidase 34): acts upstream of or within, IMP PMID:19095900
- CBF4 (C-repeat-binding factor 4): acts upstream of or within, IMP PMID:25352272
- CYP81F2 (cytochrome P450, family 81, subfamily F, polypeptide 2): acts upstream of or within, IMP PMID:19095900
- DDF1 (Integrase-type DNA-binding superfamily protein): acts upstream of or within, IMP PMID:25352272
- ERF9 (erf domain protein 9): acts upstream of or within, IMP PMID:25352272
- GBF2 (G-box binding factor 2): acts upstream of or within, IMP PMID:25352272
- GGP1 (Class I glutamine amidotransferase-like superfamily protein): acts upstream of or within, IDA PMID:19483696; IMP PMID:21712415 | involved in, IEA
- GGP3 (Class I glutamine amidotransferase-like superfamily protein): acts upstream of or within, IMP PMID:21712415 | involved in, IEA
- GRF1: acts upstream of or within, IMP PMID:25352272
- HB21 (homeobox protein 21): acts upstream of or within, IMP PMID:25352272
- HB30 (homeobox protein 30): acts upstream of or within, IMP PMID:25352272
- HB34 (homeobox protein 34): acts upstream of or within, IMP PMID:25352272
- ILR3 (basic helix-loop-helix (bHLH) DNA-binding superfamily protein): acts upstream of or within, IMP PMID:25352272
- MYB73 (myb domain protein 73): acts upstream of or within, IMP PMID:25352272
- NAC102 (NAC domain containing protein 102): acts upstream of or within, IMP PMID:25352272
- NF-YB10 (nuclear factor Y, subunit B10): acts upstream of or within, IMP PMID:25352272
- PEN2: acts upstream of or within, IMP PMID:19095900
- PYK10 (Glycosyl hydrolase superfamily protein): acts upstream of or within, IDA PMID:27612205
- Rap2.6L (uncharacterized protein): acts upstream of or within, IMP PMID:25352272
- WRKY21 (WRKY DNA-binding protein 21): acts upstream of or within, IMP PMID:25352272
- ZFP4 (zinc finger protein 4): acts upstream of or within, IMP PMID:25352272
- ZFP7 (zinc finger protein 7): acts upstream of or within, IMP PMID:25352272

Further genes annotated to more specific terms (72):
IGMT5, ATA27, BGLU21, AT4G08850, IMS2, BGLU18, GSTU13, TGG1, ESP, TGG2, GSH1, IQD1, FMO GS-OX5, MYC2, NIT3, IGMT2, CAD1, NSP3, NSP1, BGLU25, IPMI2, CYP83A1, MYB51, AT2G43090, NSP4,
CYP81F3, AT5G44585, ATB' GAMMA, NSP5, BGLU28, BAT5, CYP79F2, FMO GS-OX4, ESM1, AT3G07720, CYP79F1, BGLU27, IMD1, SUR1, FMO GS-OX2, BGLU22, IPMI1, UGT74B1, MAM1, BGLU19, AT1G12130, DIN2, BCAT4, BGLU29, CYP79A2,
CYP83B1, BZO1, NSP2, PEN3, FMO GS-OX3, IGMT1, CYP81F4, IIL1, AT1G12160, HOL1, SOT18, BGLU24, BGLU32, WRKY70, SOT16, CYP79B3, BGLU31, MYB34, AT2G25450, BGLU33, SOT17, CYP91A2

Identifier: GO:0019760
Synonyms: glucosinolate metabolism
Parent terms: is a sulfur compound metabolic process; is a oxoacid metabolic process; is a carbohydrate derivative metabolic process
Child terms with annotated genes: glucosinolate biosynthetic process (39); glucosinolate catabolic process (31); indole glucosinolate metabolic process (20)
